Transcription factor: NRF1 (nuclear respiratory factor 1)
Species: Homo sapiens
Database: ChEA3 tissue library, urinary
Content: genes co-expressed with the factor in samples of this tissue

Co-expressed genes (300):
PURG BRD1 CCT6A2P RP11-618P17.4 EEF1A1P38 TCF20 EEF1A1P29 RPL3P2 CTB-52I2.4 ACTBP2 EIF3EP1 TNRC6C CTD-2410N18.5 EEF1A1P7 STK24P1 RP11-364L4.1 EIF4BP7 TMPOP2 EEF1A1P17 NUS1P1 RPS19P1 PTMAP1 EIF4A1P10 AC022182.2 BTBD6P1
GPS2P1 ENTR1P2 RPL24P4 CBX3P4 EEF1A1P27 TUBB8 CTC-448F2.3 XPOTP1 HNRNPA1P43 NUTF2P6 RPL7AP66 ANP32AP1 EEF1A1P10 DPP3P1 PFN1P1 ABCF2P1 RP11-296A18.5 RP11-567G24.1 GRK6P1 EIF4A1P6 CTB-85P21.1 UBA52P6 RANP4 DHX9P1 RP11-325P15.2
MEIOSIN CTD-2061E19.1 FBXO33 RNF103-CHMP3 ABHD17AP4 RP11-574F21.3 GAPDHP63 ACTBP11 RP5-934G17.6 CTC-398G3.2 RP11-490K7.1 EEF1A1P16 LETM1P2 CTC-512J14.7 RPL10P1 RP11-343B5.1 SLC25A5P5 RPS8P3 RP11-386M24.4 RP4-775C13.1 WASF4P RPS4XP3 CTC-756D1.1 RANP6 POTEJ
SNX19P2 RP11-110J1.2 RP11-313E4.1 AC091654.7 PAQR9 RP11-286H14.4 RP3-417G15.1 EIF3LP3 RPL5P29 RP4-803A2.1 AC104076.2 RP11-129H15.4 RP11-488L18.1 CCT5P1 UBBP4 RP11-164H5.1 TMED10P1 AC108039.1 NUCKS1P1 RP1-146I3.1 ANP32BP1 RP11-956A19.1 RPS7P6 HNRNPH1P2 RPL7P5
CYP2D7 IMMTP1 DPH3P1 RPS4XP17 RPL7AP38 RPSAP11 RPL17P20 RP11-676M6.1 HNRNPA1P18 RP11-829H16.2 RPL36AP6 HNRNPA1P8 RPS4XP10 RPL4P3 RP11-555H23.1 PHOX2A NPM1P6 HS6ST1P1 RP11-329A14.2 AC006539.2 RPL29P24 RPL18P13 BTF3L4P3 RPS17P2 EEF1A1P12
WDR82P2 AC017079.3 RANP3 RP11-51O6.1 EEF1B2P2 BMPR1AP1 RP11-467L13.4 HMGN2P22 RP11-369G6.2 RPL17P51 RPL35P5 RP11-252I13.1 RP11-350E12.5 PFN1P11 RP11-161H23.10 AC068137.13 CHCHD4P4 RP6-218J18.2 BNIP3P1 RP11-214N15.5 PTBP1P RPSAP28 NPM1P49 PA2G4P2 HMGB3P6
RPS23P7 BRD7P5 RP11-92C4.4 RPL7L1P12 BTF3P7 NPM1P43 RPS4XP21 RP4-791C19.1 HSP90AA6P TCP1P1 RP3-406A7.3 RP11-411B10.8 RP11-305L7.5 RP3-467N11.2 VTI1BP1 RP11-438L7.3 LGMNP1 NPM1P8 RP3-486I3.4 RP11-585F1.8 CTD-2538A21.1 RP11-147K6.2 COP1P1 RP11-78H18.2 RP11-166J22.1
BTBD10P1 HNRNPA1P46 AC005014.5 AC114755.4 UBE2NL AC006445.6 ACTG1P21 RPS7P11 HNRNPA3P2 RP11-126D17.1 RP11-672L10.5 RPL34P33 PGAM1P2 RP5-836E8.1 RPS15AP9 RP11-229A12.2 HNRNPKP1 RP11-759L5.2 AC013470.6 EIF5P1 ANP32BP3 AC005795.1 CDV3P1 CTNNA1P1 POTEKP
RP11-388B24.4 AC139143.2 RP11-215P8.1 INTS4P2 RPL30P14 RP11-514O12.4 RP11-524L6.2 RP3-406A7.1 AC111200.7 RP6-29D12.3 CCT5P2 MTRNR2L13 AC099535.4 RP5-837J1.1 UBBP3 CTD-2122P11.1 RP11-481K9.4 RPS16P9 RPLP1P11 LDHAP7 UBBP1 GAPDHP65 RP1-182O16.1 EEF1GP3 AC018442.1
RP13-75G22.1 RP11-23F23.3 CTA-714B7.4 AC002056.3 RP11-746M1.8 RP4-570O12.2 COX6CP16 RPSAP31 RP11-389O22.4 RPL10L AC009502.1 HSPA1L RP1-136J15.5 CAP1P2 RP11-204K16.1 RP11-804H8.5 ELL2P1 VDAC1P10 HMGB1P12 RP11-241J12.3 RP11-549B18.3 SUCLA2P3 AC079305.5 RP11-543B16.2 RP11-157J24.1
RP11-440K22.1 EEF1B2P6 ALDOAP2 CCT4P1 CTB-158E9.2 RP11-137N23.1 CSNK1A1L RP11-265B8.5 RAP1BP1 RP11-471G13.2 RP5-1158E12.2 PGK1P2 SRPK2P1 VWA8P1 AC005077.7 OLA1P1 PEBP1P2 ALDOAP1 RIOK3P1 PRR13P4 HSPA8P14 RP11-77P16.1 AC016716.1 FKBP1C CTD-2313D3.1
RP4-580O19.2 ARL6IP1P1 RP11-347H15.2 DNAJB1P1 GOT2P2 CHCHD3P3 RP11-307I14.2 RP11-1012A1.7 BRWD1P1 SUCLG2P2 RP11-538P18.1 RP5-1041C10.3 RP11-434I12.5 UBA52P5 KRT8P10 RP11-322A17.1 PA2G4P1 RP11-74E24.2 SHISAL2B HMGB1P30 RP11-347C18.1 RP11-543E8.2 PABPC1P10 TECRP2 CTD-2643K12.1
